# ZNF780B (zinc finger protein 780B)

Organism: Homo sapiens
Source: ChEA3, GTEx co-expression library
Content: the 300 genes whose expression follows the factor's most closely across GTEx samples

Co-expressed genes (300):
ZNF594, ZNF248, SUPT7L, ZNF605, PNISR, POGZ, ZSCAN30, EPM2AIP1, ZNF493, TRIM52, WDR6, ZNF76, ZSCAN26, ZNF793, ZNF320, SLC25A27, RIC3, PHC1, TIA1, ZBED8, TTC14, PAN2, ZNF585B, DTX3, ZNF540,
ZNF135, SH2B1, ZNF334, ZNF528, ZNF638, ZNF404, CROCCP3, GFOD3P, ZNF418, TP53BP1, ZRANB2, ZNF211, DDX17, ZNF767P, GPRASP1, ZNF37BP, ARMCX2, ZNF471, ZNF154, ZNF37A, SLC2A11, MATCAP1, STX16, ZNF781, ZNF132,
ZNF606, MRNIP, ZNF875, EOLA2-DT, MRPS25, ZNF302, GNB3, OSGEP, ZNF585A, ZNF83, L3MBTL1, ZNF862, TNRC6A, HSF4, MAMDC4, DNAJC3-DT, TTC28-AS1, PLXNA3, DMTF1, MIR4453HG, HEMK2, ZMAT1, RAD52, ZNF177, TUBGCP6,
ZNF226, CRELD1, DFFB, ZNF549, ZNF182, NAA40, CELF6, C2CD5, UCKL1, KLF3-AS1, TPCN1, RING1, SNRNP70, AGO3, MZF1, LINC00665, AMT, ING5, GRM6, ZNF10, WDR73, ATN1, LUC7L3, ZNF776, ZNF175,
RBM4B, NEURL4, ARMCX4, ZNF785, TSC2, EOLA1-DT, ZNF551, CUL7, MTERF2, ABCC10, RBM10, NINL, CTBP1, NEK9, IFT172, SEC31B, CCDC66, INTS3, SAFB2, CAPRIN2, MSANTD2, ZNF514, TBCK, MTERF4, ZNF512,
ZNF559, RTL5, TMEM8B, SPIN3, ANKS3, SLC35E2B, LUC7L, HDAC6, MPHOSPH8, SRSF1, LINC02102, PPP1R3E, NBEA, MKRN7P, ZKSCAN7, PTGR3, ZNF133, AAAS, ZNF32-AS1, SMPD4, CEP290, LZTR1, ZNF140, TTC3, TRO,
ZFP14, ZNF692, NICN1, ZSCAN18, THUMPD3-AS1, QSOX2, WDR59, LENG8, FAM219B, ZNF157, EXOC7, ATP6V0E2-AS1, MTA1, RNF207, ZNF337, MTRNR2L4, SRSF5, ZNF671, KLHL3, ZNF251, DRC4, CAPS2, MICAL3, GOLGA8A, EML5,
ZBTB46, CCNL2, STAG3L5P, MELTF-AS1, NSUN5P1, DELE1, CPSF6, RTEL1, TSC1, TUBE1, AKT2, ANKRD26, ABCB8, PHF2, HEMK1, OR10AD1, ATM, RSRP1, CIRBP, GNAS, PCDHA2, CDRT4, ZNF285, CPLANE1, SYNE1,
ZNF253, ZDBF2, COG7, DROSHA, TMEM120B, FOCAD, IRGQ, ATXN2, RNPC3, RAD51-AS1, BLTP1, ZNF667, GABPB2, EME2, RBM5, TRMT9B, HECTD4, TRIM68, SYNE4, CPSF7, THOC1, RXRB, PTOV1, RBM6, ZNF660,
CABIN1, FUBP1, CDK5RAP3, P3H3, ZNF181, PCMTD2, CCDC93, N4BP2L2, HNRNPH3, P4HTM, BBS1, ZNF814, COX20, GBA2, LRP2BP, TMED4, BIVM, FLCN, GGT7, ZNF91, VWDE, LINC01089, PSMA3-AS1, EIF4A2, MLH3,
ZNF518A, TIGD7, TAS2R14, MIB2, ZBTB25, VWA7, KSR2, ZBTB26, VN1R1, ZNF445, RNASEH2C, CLHC1, INTU, RBFADN, RPAP2, PAXBP1, ZNF419, NISCH, MEG3, LINC01266, LINC00632, ELP1, UQCC1, AFG3L1P, KRABD4,
AHSA2P, KMT5B, LRRC74BNL, MAMDC2-AS1, SERPINB8, FCSK, ZNF630, KCNQ1OT1, INTS11, ZNF280D, ZNF439, RALGPS1, ZNF491, DPH7, CERK, E2F5, PCED1A, ZNF382, AGK, ZNF529, FASTK, KIAA1614, CFAP44, ZNF527, C1orf220
